Tam, m2d-like, NA
Mus musculus, singleCellBase

Subtypes: Proliferating CD8+T
Papers: Obesity Shapes Metabolism in the Tumor Microenvironment to Suppress Anti-Tumor Immunity
Tissue: NA

Markers, PMID 33301708 (7):
Adgre1, Ccl5, C1qc, Cd3g, Selenop, Cd8a, Itgam
